Organism: Danio rerio
Source: Alliance of Genome Resources disease annotations
Evidence codes: IEA electronic annotation

Associated genes (1):
- ndufs7 (NADH:ubiquinone oxidoreductase core subunit S7): implicated via orthology, IEA based on NDUFS7 (Hsa)

Disease: nuclear type mitochondrial complex I deficiency 3
A nuclear type mitochondrial complex I deficiency that has material basis in homozygous or compound heterozygous mutation in the NDUFS7 gene on chromosome 19p13.3.
Identifier: DOID:0112093
Synonyms: MC1DN3; NDUFS7-RELATED CONDITION
Parent terms: is a autosomal recessive disease; is a nuclear type mitochondrial complex I deficiency
